Organism: Mus musculus
Source: Alliance of Genome Resources disease annotations
Evidence codes: IEA electronic annotation

Associated genes (1):
- Cyp11a1 (cytochrome P450, family 11, subfamily a, polypeptide 1): implicated via orthology, IEA based on CYP11A1 (Hsa)

Disease: congenital adrenal insufficiency
An adrenal gland disease that is characterized by cortisol deficiency, hypoaldosteronism and excessive or insufficient sex hormones, has material basis in the mutation in the gene for 21-hydroxylase, 11beta-hydroxylase, 3beta-hydroxysteroid, 17alpha-hydroxylase or 20,22-desmolase.
Identifier: DOID:0050546
Synonyms: congenital adrenal insufficiency, with 46,XY sex reversal; CONGENITAL ADRENAL INSUFFICIENCY WITH 46, XY SEX REVERSAL OR 46,XY DISORDER OF SEX DEVELOPMENT-ADRENAL INSUFFICIENCY DUE TO CYP11A1 DEFICIENCY; congenital adrenal insufficiency, with 46,XY sex reversal, partial or complete; CYP11A1-RELATED CONDITION; P450scc deficiency
Parent terms: is a autosomal dominant disease; is a autosomal recessive disease; is a physical disorder; is a 46,XY complete gonadal dysgenesis; is a Adrenal Insufficiency
